Gene list: PMC10573125__F1
Species: Homo sapiens
Database: Harmonizome dataset PFOCR Pathway Figure Associations 2024
Description: The JAK-STAT signaling pathway by LNK in hormone receptor-positive breast cancer and non-tumor cells (Pathway Figure Optical Character Recognition, )
Study: PMC10573125
Link: https://pfocr.wikipathways.org/figures/PMC10573125__F1.html
Set type: pathway
Association: protein-pathway associations extracted from figures in published literature
Measurement: association by literature curation

Genes (8):
PIM1, PRL, STAT3, CCND1, MMP1, JAK2, PRLR, IL6R
